Gene list: negative regulation of signaling (GO:0023057)
Species: Danio rerio
Database: FishEnrichr library GO Biological Process 2018
Set type: genes annotated to a Gene Ontology biological process

Genes (51):
alk, chga, ddr1, ddr2a, ddr2b, ddr2l, epha2a, epha2b, epha3, epha4a, epha4b, epha4l, epha6, epha7, epha8, ephb1, ephb2a, ephb2b, ephb3, ephb4a, ephb4b, ephb6, erbb2, fgfr1a, fgfr1b,
flt1, flt3, flt4, igf1ra, igf1rb, insra, insrb, kdrl, lmtk2, LOC100329589, ltk, mertka, musk, ntrk2a, ntrk2b, ntrk3a, ntrk3b, pdgfra, ret, ror1, ror2, ros1, ryk, si:ch73-40a2, tek,
tyro3
